Organism: Homo sapiens
Source: Harmonizome dataset GeneSigDB Published Gene Signatures
Set type: PubMedID
Association: gene-PubMedID associations by PubMedID of publication reporting gene signature
Measurement: association by data aggregation

Genes (18):
- TUFM (Tu translation elongation factor, mitochondrial)
- EIF3K (eukaryotic translation initiation factor 3 subunit K)
- EIF3I (eukaryotic translation initiation factor 3 subunit I)
- PAIP2 (poly(A) binding protein interacting protein 2)
- EIF2B4 (eukaryotic translation initiation factor 2B subunit delta)
- RPS6KA4 (ribosomal protein S6 kinase A4)
- EIF4E2 (eukaryotic translation initiation factor 4E family member 2)
- EIF2B2 (eukaryotic translation initiation factor 2B subunit beta)
- EIF3G (eukaryotic translation initiation factor 3 subunit G)
- RPS6KA2 (ribosomal protein S6 kinase A2)
- RPS6KC1 (ribosomal protein S6 kinase C1)
- RPS6KA1 (ribosomal protein S6 kinase A1)
- EIF3F (eukaryotic translation initiation factor 3 subunit F)
- AKT1 (AKT serine/threonine kinase 1)
- EIF4G3 (eukaryotic translation initiation factor 4 gamma 3)
- EIF4EBP1 (eukaryotic translation initiation factor 4E binding protein 1)
- RHEB (Ras homolog, mTORC1 binding)
- EIF5A (eukaryotic translation initiation factor 5A)

Gene list: 17638893-SuppTable8
Study: PMID:17638893
Link: http://genesigdb.org/genesigdb/signaturedetail.jsp?signatureId=17638893-SuppTable8
